Organism: Rattus norvegicus
Source: Alliance of Genome Resources disease annotations
Evidence codes: IEA electronic annotation

Associated genes (2):
- Anln (anillin, actin binding protein): implicated via orthology, IEA based on ANLN (Hsa)
- Anlnl1 (anillin, actin binding protein-like 1): implicated via orthology, IEA based on ANLN (Hsa)

Disease: focal segmental glomerulosclerosis 8
A focal segmental glomerulosclerosis that has material basis in an autosomal dominant mutation of the ANLN gene on chromosome 7p14.2.
Identifier: DOID:0111133
Synonyms: ANLN-related condition; FSGS8
Parent terms: is a autosomal dominant disease; is a focal segmental glomerulosclerosis
